Organism: Homo sapiens
Source: Enrichr library ARCHS4 TFs Coexp
Set type: genes whose expression correlates most with the named gene across public RNA-seq samples
Resource: http://amp.pharm.mssm.edu/archs4

Genes (299):
ANP32A, HS3ST3A1, RP11-113C12.4, GPC6, CYMP, ALPK2, CCN4, FABP5, AQP1, RAB34, UNC5B, LRP2, GATA6, COL5A1, RBPMS2, PNMT, SC5D, FSHR, FREM1, PKDCC, DSG2, ADAM19, TMED9, TMEM185A, CEMIP2,
NAALAD2, KIF26A, ST13, DBN1, CGB5, BAMBI, PFKP, MCHR1, ABTB2, KANK4, AFAP1L2, MYRF, ATP7B, CCDC86, LAMC1, HNRNPM, EGFLAM, RTL5, FRAS1, MORF4L2, SMARCA1, CRB2, PTK7, PLSCR5, PRR23D1,
PRCC, TENM3, PLEKHA8, PHB1P10, TMED2, LAMA1, MEST, CGB8, LIFR, SPARC, ARHGAP28, G3BP1, TBX20, P3H2, AMOT, SUCO, GLB1, CGB3, TENM4, DBH, COBLL1, LGR5, FREM2, PRDM6, RAP2C,
MPZL1, GATA5, SEPTIN2, TBX3, MAZ, RHOBTB3, ID3, GABRP, RSPO2, FIGNL2, BMP2, MACROH2A2, NT5DC2, GDF6, LAMB1, PRDX4, SLC6A2, AC104532.2, COL3A1, ART4, ANKS1A, PITX2, QPRT, RGS5, KCTD12,
VTCN1, CTSV, PCDH7, SERPINH1, MYCN, MAGED2, CDX2, TEAD2, LAPTM4A, XRCC6, PDLIM1, CKAP4, CDK16, PHOX2A, PRRT4, APLNR, RCN1, HSP90B1, TEX36, MARCHF11, LYPD6, PRSS35, MSX2, IGF2, GPC3,
SPCS3, PKP2, SMAD6, LOC102724560, LYPD6B, PDIA6, FRZB, MYL4, ARSL, ISYNA1, CCT4, ACTC1, LMCD1, BMPER, KRT18, AMOTL1, EFNB2, RSPO4, ST6GALNAC3, HAS2, CGA, FBXO2, TEAD3, LRATD2, MRPS2,
SNAI2, DACT1, BMP4, VIP, DOK4, HOXB6, WNT11, LAPTM4B, BPNT2, KDELR3, SLC27A6, CILP2, LYPLA2, PROK1, HAPLN1, NME4, VCP, GPX8, HOXA11, TCEAL9, HDAC2, NKX2-5, TLN2, TMEM141, KRT24,
PRTG, MYOCD, IGF2BP1, UBFD1, STRA6, CREB3L1, CDH11, PHLDB2, LMNB2, MID1, YAP1, GREB1L, TLX2, CRLS1, GLO1, PYCR1, MAGEB3, MAGED1, CLCN5, COL5A2, YWHAE, KRT18P14, EML4, MYL7, BSG,
KDELR1, COL4A5, HTR1E, KIF26B, LRRC32, PGF, ATP2B1, NECTIN2, CGNL1, SLC7A4, ADGRA2, PTBP1, CYB5D1, NXN, PLS3, NID2, RP11-415I12.2, LUM, HIC2, GPR83, CKB, CD276, AC009133.22, MFAP2, MDFI,
TMEM88, KRT19, PDIA3, IGFBP3, TNPO1, MYH10, FGFR2, ART5, ERVV-1, TEAD1, ANXA3, SKP2, ARHGAP42, RDX, MDK, RHOU, CILP, SIPA1L2, ADAMTS20, HNRNPA2B1, FAM89A, NT5C3B, PODXL, PPIC, HMGN1,
FSCN1, TWIST1, TPM1, GPRC5C, NONO, ADGRL2, TMEM98, PGAM1, PSKH2, IGDCC3, MMP15, SLC39A2, ADAMTS9, SYTL5, ARSI, SHISA3, SLIT3, COL18A1, TRABD2B, NHERF1, COL4A6, HAND2, PES1, MRPL12, TSPAN18,
PDIA4, HMGA2, OSTC, AP1S2, EFCAB8, DSC2, MMP23B, ITGAV, UNC5C, HEY1, FUCA2, MEPE, SAE1, TCEAL8, PHB1, GATA4, COLEC12, CYP26A1, TJP1, CCT7, CLDN6, PPP4C, PABPC4L, WNT2

Gene set: HAND1 human tf ARCHS4 coexpression
